Organism: Homo sapiens
Source: Harmonizome dataset TISSUES Experimental Tissue Protein Expression Evidence Scores
Set type: tissue
Association: protein-tissue associations by integrating evidence from experimental studies
Measurement: association by data aggregation

Genes (515):
FLNA, NKTR, KCNG3, NRIP1, GCC1, ATOSA, GPI, AHNAK, CIBAR1, NHERF4, AHNAK2, TRGC2, COQ10A, CELF6, P4HA1, EIF3A, PRPF8, VPS13C, KIF20B, IQGAP1, CEP250, RNF17, GDAP1L1, TPR, SLC9A1,
VCL, LRPPRC, COPA, SMCHD1, PTPRC, SLF2, ATM, SDF4, NAB1, DOCK6, CLTC, RAD50, ZFC3H1, WDFY4, GCN1, UBR4, KLHL17, MCL1, BOD1L1, BOD1, INPP5D, COPB1, RPL32, CCT8, RPL30,
MYOM2, CSE1L, IARS1, NEFH, TSC22D3, GALNT9, HNRNPUL2, CCT3, CCT5, PFDN5, EHD1, PYGB, RPL35A, SART1, CCL5, RPS11, RNF41, KTN1, RPLP0, RPLP1, RPLP2, NPEPPS, RPL27A, PDIA2, RPL35,
RPL34, TCFL5, EIF1, LCK, HSP90B1, NUP210L, RPL37, MYO1D, MYO1G, VCP, UGGT2, UGGT1, EFS, MYL6, P4HB, ZNF343, RPS3A, RBFOX2, RPL39, VARS1, TPM3, ABHD17AP1, EEF1B2, CD3D, APOBR,
FCGR3A, EFTUD2, DTNB, HNRNPH2, NES, DPPA2, KIF23, CFAP57, RPL19, IL7R, TTC7B, KIFAP3, RPS27A, HSPA9, HSPA8, SLC25A6, IARS2, ITPR1, ITPR2, CNOT1, NUP205, PLEKHA7, ADAR, SLC9A4, SLC9A2,
FAU, SART3, TRIR, USP48, RPS7, RPS6, SF3B2, DUSP1, UFL1, PDS5A, TPT1, SATB1, CAPN1, SND1, SF3B1, HIP1R, TPP2, RPS5, RPS3, RPS9, RPS8, RPL28, RPL24, RPL27, RPL23,
RPL10A, JUND, YARS1, SARAF, FNBP1, BAZ1B, LAPTM5, TARP, SF3B3, TMA7, FMNL1, RPL41, SUPT6H, DDB1, RPS15A, CCDC88A, HTT, NPM1, AKAP13, USP24, ARHGEF1, NUCLEOLIN, ARHGDIB, RPL36A, VIM,
CLGN, SMARCA2, TMSB4XP8, RPS26P6, RPL14, RPL17, RPL11, IRF7, EIF4A2, RPS18, PPP1R15B, EEF2, MTHFD1, RPS13, RPS16, RPS15, RPS14, RPS19, RPL18, EIF3E, ARHGAP45, LMNB1, LMNB2, EPRS1, RPS29,
RPS28, RPS21, SUPT5H, CNBP, RPS25, H3-5, GLG1, DNAJC13, ATP5F1E, KLF2, HSPD1, HIP1, TMSB4X, WASHC5, ABHD17A, UBA6, UBA1, SERPINB11, NR6A1, ARHGAP22, RPS24, DCTN1, SYNE3, LTA4H, ZNF33A,
USP7, ANKRD20A3P, ANKRD20A1, TP53BP1, CXCR4, RPL37A, AP2B1, MYBBP1A, SSB, MYCBP2, RPS26, RPS23, ANP32B, TXNIP, SUPT16H, B2M, NUP93, DHX9, NUP210, NOP53, RACK1, ACO2, XRCC6, AHCTF1, XRCC5,
UBC, UBB, DOCK11, NOP56, SPATA17, IPO5, ACTN1, EEF1D, RPL8, RPL18A, RPL17P9, LONP1, EIF3L, DOCK10, PGK1, BTG1, HNRNPK, HNRNPM, TOMM7, C22orf23, CD52, EIF3CL, EEA1, DDX5, SNRPD2,
OAZ1, RPL4, TMSB10, RPL5, PDCD11, STIP1, TRIM29, ACLY, PRPF6, UBA52, TRBC1, TRBC2, ARHGEF2, USO1, RPL9, CANX, RPL6, SNX22, PARK7, SNX32, CD48, DAB1, WDR1, ITGAL, UCP2,
CCNG1, NOSIP, COX7B, SRSF1, HCLS1, SNRPG, COX6A1, POMP, SRSF3, EIF4A1, SOD1, ZRANB2, COX6B1, PSMA6, GNG5B, MSN, IGF2R, SLC25A5, YBX1, HSPA5, HSP90AA1, CCND3, NOB1, CYCS, HNRNPAB,
TUBA4A, UBE2E1, COX8A, SFPQ, CD247, PPA1, CALM2, RPL36AL, PSMB2, SH3KBP1, DUSP2, ENO1, SRGN, KRT37, RPL22, GDI2, COX5A, SLK, ARPC2, NFKBIA, ITGB2, ITGB7, RAN, MORF4L2, MKNK2,
RPL15, GGACT, PTP4A2, HSP90AB1, PLAC8, APMAP, SMARCA5, GZMA, MIF, CS, ID2, CCR7, PSME2, ATP5PB, EFHD2, FERMT3, NDUFAB1, HNRNPA2B1, PPIB, RUNX3, RPS4Y1, HOPX, PSMD2, CX3CR1, H2AZ1,
ATP5PO, ATP5F1B, S100A4, ACTR3, U2SURP, IL2RB, KRT18, RASSF5, GNG5, UTRN, PRF1, NDUFV2, ATP5F1A, CST7, PREX1, PSAP, EIF4G2, CLIC1, AP2A1, CD74, G6PD, RECQL, H3-3B, HMGN1, H3-3A,
CYBA, RAC2, ZFP36, ARL6IP5, DDAH2, TKT, UQCRH, PFN1, HMGB2, EIF3K, ANXA6, ANXA2, ANXA1, CHCHD2P9, NONO, COPB2, XPO1, KARS1, ATP5MC3, TRIM28, MYL12A, NDUFB4, EXOC5, NAP1L1, C1orf35,
RHOA, HLA-E, PRDX1, AMPD3, EIF3F, PDIA4, SNRPEP2, JAK1, LASP1, NME2, GNLY, DHX15, HADHA, CAP1, QARS, ESYT2, RB1, KRT28, KRT26, EHD3, PCLAF, IER2, SLC25A3, PDIA3, SRP14,
KRT25, KRT24, KRT27, PGAM4, UQCRFS1, KLRB1, SH3BGRL3, IFITM1, CCT2, GARS1, MDH1, CORO1A, MYD88, ALB, FBL, GRTP1, LDHA, NKG7, CCT4, LITAF, FTH1, RAP1B, HLA-DPB1, PGAM1, PHB2,
S100A10, NUMA1, IQGAP3, SYNE2, DDIT4, CAMSAP1, CKAP5, ODC1, TFRC, CLTCL1, CKS2, RRM2, HMGA1, HLA-DRA, IGHG1, CUL3, TXNDC17, HLA-DQA2, PHLDB2, LGALS1, IQGAP2, SLFN5, SYNGAP1, GZMB, TYROBP,
DAB2IP, MYO9B, URI1, ADGRG1, PDXP, FGB, KLRF1, POU2AF1, PNPLA8, CAND1, SPON2, SH3BP1, STAG1, NBEAL2, RASAL2

Gene list: lymphocyte
Any of the colorless weakly motile cells originating from stem cells and differentiating in lymphoid tissue (as of the thymus or bone marrow) that are the typical cellular elements of lymph, include the cellular mediators of immunity, and constitute 20 to 30 percent of the white blood cells of normal human blood. (BRENDA Tissue and Enzyme Source Ontology, BTO_0000775)
